# cohesin unloader activity

Organism: Drosophila melanogaster
Source: Gene Ontology annotations
Aspect: molecular function
Evidence codes: IBA biological aspect of ancestor; IEA electronic annotation; IMP mutant phenotype

Facilitating a conformational change to unload a cohesin complex from sister chromatids.

Genes annotated directly (2):
- pds5 (precocious dissociation of sisters 5): enables, IMP PMID:20696838; IBA
- wapl (wings apart-like): enables, IMP PMID:20696838; IEA

Identifier: GO:0140670
Synonyms: cohesin unloading activity
Parent terms: is a catalytic activity, acting on DNA
